microRNA set: synaptic vesicle fusion to presynaptic active zone membrane (GO:0031629)
Species: Rattus norvegicus
Database: miEAA, GO Annotations indirect mature

microRNAs (8):
rno-miR-128-3p, rno-miR-298-5p, rno-miR-29b-3p, rno-miR-29c-3p, rno-miR-29a-3p, rno-miR-497-5p, rno-miR-146a-5p, rno-miR-24-3p
